Organism: Homo sapiens
Source: Harmonizome dataset HMDB Metabolites of Enzymes
Set type: metabolite
Association: protein-metabolite associations by manual literature curation
Measurement: association by literature curation

Genes (34):
- PNLIP (pancreatic lipase)
- DGAT1 (diacylglycerol O-acyltransferase 1)
- APOE (apolipoprotein E)
- MOGAT2 (monoacylglycerol O-acyltransferase 2)
- LIPE (lipase E, hormone sensitive type)
- MOGAT3 (monoacylglycerol O-acyltransferase 3)
- MOGAT1 (monoacylglycerol O-acyltransferase 1)
- APOB (apolipoprotein B)
- LIPC (lipase C, hepatic type)
- CETP (cholesteryl ester transfer protein)
- MGLL (monoglyceride lipase)
- LIPA (lipase A, lysosomal acid type)
- CES1 (carboxylesterase 1)
- DGAT2 (diacylglycerol O-acyltransferase 2)
- APOA1 (apolipoprotein A1)
- P4HB (prolyl 4-hydroxylase subunit beta)
- LIPG (lipase G, endothelial type)
- CD36 (CD36 molecule (CD36 blood group))
- PNLIPRP2 (pancreatic lipase related protein 2 (gene/pseudogene))
- APOA5 (apolipoprotein A5)
- APOC3 (apolipoprotein C3)
- SLC27A1 (solute carrier family 27 member 1)
- PNPLA4 (patatin like domain 4, phospholipase and triacylglycerol lipase)
- PNPLA3 (patatin like domain 3, 1-acylglycerol-3-phosphate O-acyltransferase)
- CPT1B (carnitine palmitoyltransferase 1B)
- MTTP (microsomal triglyceride transfer protein)
- LPL (lipoprotein lipase)
- CEL (carboxyl ester lipase)
- PLB1 (phospholipase B1)
- LIPF (lipase F, gastric type)
- APOA4 (apolipoprotein A4)
- CPT2 (carnitine palmitoyltransferase 2)
- PNLIPRP1 (pancreatic lipase related protein 1)
- CPT1A (carnitine palmitoyltransferase 1A)

Set: TG(22:1(13Z)/15:0/20:3n6)
Link: http://www.hmdb.ca/metabolites/HMDB51430
